Organism: Homo sapiens
Source: Harmonizome dataset GeneRIF Biological Term Annotations
Set type: biological term
Association: gene-biological term associations from literature-supported statements describing functions of genes
Measurement: association by literature curation

Genes (25):
ACE, APP, BDKRB1, BDKRB2, BNIP3, CNTNAP2, CPA3, CPA4, CPA6, CPB1, CPB2, CPD, CPE, CPM, CPN1, CXCL12, EIF4G1, FOLH1, GSTP1, PCSK1, RARRES2, RASSF1, SCPEP1, SOD3, SPP1

Gene set: carboxypeptidase
